abnormal intestinal goblet cell physiology
Mus musculus, Mouse Genome Informatics, Mammalian Phenotype annotations of single-gene genotypes

any functional anomaly of the glandular simple columnar epithelial cell found in the mucosal lining of the small and large intestine, whose primary function is to secrete gel-forming mucins, the major components of mucus; intestinal goblet cells produce a number of effector molecules including a range of mucins and antimicrobial proteins, such as trefoil factors and resistin-like molecules, which enable these to play a key part in innate defense mechanisms in the gut, against both bacterial and parasitic infections

Identifier: MP:0013799
Parent terms: is a abnormal cell physiology; is a abnormal intestinal epithelium physiology

Genes whose perturbation gives this phenotype (5):
- Cyba (cytochrome b-245, alpha polypeptide): Cyba<nmf333>/Cyba<nmf333> PMID:24185898
- Fam3d (FAM3 metabolism regulating signaling molecule D): Fam3d<em1Wko>/Fam3d<em1Wko> PMID:33219235
- Muc13 (mucin 13, epithelial transmembrane): Muc13<tm1.1Mamg>/Muc13<tm1.1Mamg> PMID:21636645
- Slc12a2 (solute carrier family 12, member 2): Slc12a2<em1Dlp>/Slc12a2<em1Dlp> PMID:31655271
- Tvp23b (trans-golgi network vesicle protein 23B): Tvp23b<em3Eetr>/Tvp23b<em3Eetr> PMID:37339972
